negative regulation of macropinocytosis (GO:1905302)
Homo sapiens, miEAA, GO Annotations indirect mature

microRNAs (44):
- hsa-miR-1180-5p
- hsa-miR-1225-3p
- hsa-miR-1343-3p
- hsa-miR-20a-3p
- hsa-miR-212-5p
- hsa-miR-3143
- hsa-miR-3152-5p
- hsa-miR-3189-3p
- hsa-miR-330-5p
- hsa-miR-3690
- hsa-miR-3941
- hsa-miR-4254
- hsa-miR-4536-3p
- hsa-miR-4638-3p
- hsa-miR-4642
- hsa-miR-4643
- hsa-miR-4667-3p
- hsa-miR-4793-5p
- hsa-miR-4802-3p
- hsa-miR-5187-5p
- hsa-miR-543
- hsa-miR-545-5p
- hsa-miR-551a
- hsa-miR-551b-3p
- hsa-miR-5689
- hsa-miR-6072
- hsa-miR-660-3p
- hsa-miR-6728-5p
- hsa-miR-6742-3p
- hsa-miR-6758-5p
- hsa-miR-6767-3p
- hsa-miR-6769a-3p
- hsa-miR-6783-3p
- hsa-miR-6836-3p
- hsa-miR-6852-5p
- hsa-miR-6856-5p
- hsa-miR-6865-3p
- hsa-miR-6891-3p
- hsa-miR-7114-3p
- hsa-miR-802
- hsa-miR-8064
- hsa-miR-8485
- hsa-miR-939-3p
- hsa-miR-942-3p
